Organism: Homo sapiens
Source: Harmonizome dataset DISEASES Text-mining Gene-Disease Association Evidence Scores
Set type: disease
Association: gene-disease associations from automated text-mining of biomedical literature
Measurement: association by text-mining

Genes (905):
BGLAP PTH ALPL ALPG ALPP CALCA TNFRSF11B SOST VDR CTSK ESR1 FGF23 TNFSF11 RUNX2 LRP5 EXT1 ACP3 EXT2 IGF1 BMP2 PHEX CYP27B1 CLCN7 SP7 NFATC1
COL1A1 TCIRG1 COL1A2 SQSTM1 MEPE DKK1 SLC51A OSTM1 TNFRSF11A CALCR SPP1 KL MGAM ESR2 CA2 PTHLH CASR LEP IL6 SLC34A3 SHBG FOS GC GNAS ATP6V0A2
IBSP EMP1 LRP6 KNTC1 TGFB1 FDPS TNF PTH1R NFAT5 S100G ATP4A ATP12A TBX1 CLCN5 DCSTAMP ALB EXTL2 TRAF6 LEMD3 RALA VCP IGFBP3 DNAH8 MRPL49 GCM2
CSF1 INS SPARC MIR4315-1 MIR4315-2 TRPV6 GET4 SULT2A1 TRPV5 TBCA AR GALNT3 SRC NOG GNRH1 ANKH XPNPEP1 NR3C1 CRP SNX10 PPARG CYP2R1 MGP BMP7 TRPS1
ZNF384 OSCAR POMC CTSS IL1B ZBTB40 BMP4 HEBP1 KHDRBS3 FAM20C LCT CYP24A1 SFRP4 SFRP1 FGF1 SEBOX SPTA1 EXTL1 ADO CSF1R WNT3A SLC34A1 WNT16 FRZB DMP1
WNT10B THSD7A WLS TYROBP AKT1 IHH PLEKHO1 HSD11B1 COL6A1 BMP6 MSX2 FOSL1 JUN AHSG RAP1A MMP9 CALB1 SLC7A7 WNT1 ARHGEF3 WRN MITF ATP6V0A1 ENPP1 MMP13
FGF2 KREMEN2 SRR SIGLEC15 GGCX IL1RN SOX6 TMEM119 TCF4 SLC4A2 MTHFR SLC9B2 CSN1S1 IL1A ATF4 GORAB CCDC170 B2M HSD11B2 INSL3 CSK NR1I2 FAM3C PGRMC1 HMGCR
CYP19A1 SMS NUP205 FAH ZNF410 IL11 ASPSCR1 OCRL CASP3 SIRT1 NADSYN1 CREB1 SOSTDC1 CD4 DLX5 IAPP DMRTA1 RXFP2 APOE HIVEP3 PRL NF1 FABP4 ZNF467 GGPS1
EGFL6 ESRRA OSBPL1A C10orf88 NELL1 ALOX15 ADIG LPL LOX ACP5 TMEM135 CLCN3 SP1 KLHL27 IGFBP5 VAV3 WWP1 POSTN GPATCH1 KY CD79A CDC14B CCDC154 NOTCH1 BGN
MED1 HNF4A SEMA4D SLC7A11 CRTAP ZNF446 KREMEN1 TNFRSF1B FN1 ATP6V0D2 DKK2 ALYREF COL12A1 ITGA1 BMP3 FAM20B KLK3 ACE GHRL OSM SERHL SST THSD4 OPTN SOD2
IL6R CHPF GGT1 SPTBN1 LDLR MAPK8 NOTCH2 NHERF1 GPX1 NOTCH2NLA NPY GPR55 SRP9 SRP9P1 EPHA4 GHR GPX5 FSHR AXIN2 GPX4 TRPM6 ZDHHC13 DBT QRFP ONECUT3
CNR1 IRAK3 CLDN11 FERMT3 BMP1 LEPR WNT5B CLDN16 COL2A1 IGFBP2 SMUG1 DCAF13 TNFRSF1A ZSCAN10 CYP4V2 SMURF1 CA8 CARTPT CBS NAA20 PRRC2A RPS19BP1 MEF2C GOLM2 JAG1
FTH1 IL20RA EXTL3 WASF2 GHRH SCOC PTGS2 RNF185 CAPNS1 CRH CFAP20 FTL PRELID3B HRAS IGFBP4 PTS P3H1 FAM9B CYP3A4 DSPP HACD3 AMER1 MRAP SLC25A18 HTR1E
GAB2 CER1 MX1 CP SDF4 FST NPS MMP2 IKBKG THPO CST3 ADCY2 PPIP5K1 P2RX7 HOPX ATP6V1B1 FICD CA3 TWSG1 SLC26A2 AHR STARD3NL GALNT5 TPH1 CD34
PLCL1 MMP1 NOS3 PDE4A SSU72 HTR1B TRIM25 RAC2 OXTR ZMPSTE24 OCSTAMP GCG DCDC1 VEGFA CSF2 WIF1 CDX2 MAF CPED1 FLNB OGN ZNF484 MAPK3 IL7 LAX1
SIRT2 SH3BP2 MMP12 GNA15 NRM PLXNA2 SNRNP70 UTP15 CFD PTGER4 FAM131C TRH COG2 NCOA1 PLEKHG2 TMEM14A SBDS TRPV4 CASP9 ACAN TMEM165 CA5A CA14 CCN6 TF
CA1 PPT1 BAX CD68 ATP6V0C TGFB2 SMAD4 TRPM7 PLS3 SLC20A2 MBTPS1 TSPO FGF7 PPARA HHIPL2 TMED2 MSTN GNA11 DCAF7 TGFB3 IARS1 CTNNB1 REN CHRD ATP1B3
SLC2A2 ACYP1 CMPK2 ARHGAP1 ATP5PB TXNRD2 UBE2K RGS10 ITGAV ASB12 CAT PKIG UCMA NUDT16 SKA1 RIN3 DLK2 TREML2 TGFBR1 SP6 BSND LMNA NFKBIA GALNT12 GH1
UBA5 ZFYVE1 KHDRBS1 ITGB3 AKAP6 DCHS2 PGR SDC2 SLC9C1 IRS2 CABIN1 CA4 LTF IRS1 VKORC1 TBC1D8 UGT2B17 CYP3A7 HIVEP2 MIR9-1HG FLNA GNPTAB OMD GDF2 NIPSNAP3B
LEF1 CCND1 FAM120A MATN2 SIRPA GBP4 QPCT PTPN11 DPYD CALM2 GALNT8 TRPV1 PTPN3 WNT7B GATAD2B WDFY3 SOX9 CA10 CYP21A2 MAPK11 IGFBP1 SERPINC1 CAMP GSTA3 F2R
CTSB GSTA2 GSTA4 PCNA AMELY CD44 BCS1L SULT1E1 DVL2 KMT2A NOL3 GSTA1 HYLS1 TTR ZNF516 TBC1D25 PRDM11 SRY RELB NFYB ADGRV1 TAC1 GOLGA6A GOLGA6B EGFL8
F2 PLOD1 MMP3 MPIG6B PTK2B CTSL PROS1 TRAM2 PCDH8 CTF1 SEC24C GTF2B CYP4F11 COMP MAB21L2 ACYP2 CD47 GBA1 TFEC SIRT5 PRKCZ STAT3 SIRT4 INPP4B AMELX
ADM CALM3 BMP15 IRS4 MRO MSX1 ETHE1 ADAM28 RAD21 KCNQ3 ACVR1 A4GNT EIF3H FAXDC2 LOXL2 HAPLN1 GLI3 PTER ANXA13 SDC3 S1PR2 HDAC4 GCNT4 MEOX1 GPHA2
FGF8 A4GALT FGFR3 FERMT2 HAS3 ANKLE1 ARSD HMGA2 SMAD3 SCUBE3 EDARADD YIPF2 RPL12 TAF12 NIPBL TSPAN16 FERMT1 PLEK DLL3 NFIA DEFB105B RHOT1 SMAD2 HAS2 GCNT1
ELN PTGER2 CSMD3 PDHX GPC1 AACS SLC9A3 ATP6V0A4 SPI1 LRRK1 RFXANK TRAPPC10 WNT11 S1PR1 LIN37 AMBN TGFBR2 SWAP70 RUBCN FYN GPNMB PRAMEF10 ENPP2 SLC4A3 GCNT2
SHH JDP2 RAD23A SCAI TFEB SLC4A4 LRP4 FES FDXR KIN ITGB5 USP6 TBK1 HSF4 BBX ZP3 NFIB SERPINE2 SLC9A2 TGM5 MUCL1 USP4 NHERF2 ANO5 ALX4
UVRAG KLRA1P HTN3 TRAF3 C1orf174 HSF2 SLC9A5 PIGA LEFTY2 LIM2 SLC29A3 SLC9A9 HNMT SLC4A1 SULT2B1 TLN1 COL10A1 MAS1 ATP6AP1 NFIC NFIX CTSC GNE CBL ARHGEF1
LEFTY1 TREM2 PPA1 FURIN FGFR1 GATA2 LCP2 ACP2 MGAT5 IRAK4 TFE3 SPHK1 FGF19 PCSK2 CLCN6 WRAP73 PRKACA SLC26A6 IL12RB1 CABP1 NPSR1 BLNK PARD6A GH2 MEF2A
ARF1 MAP3K7CL SIRT7 DOK7 CLIC1 DDX60 FBXO15 SHOX GIMAP1 TMEM51 NETO1 GALNT13 LPIN2 KAT2B PLPP6 FUCA1 THNSL2 GMPS CNR2 NOVA2 LTBP3 MED4 RETN CA7 SLC9A6
DTNBP1 MBIP WNT4 MYCBP2 CNOT3 ERCC8 JUNB YIPF1 DUSP1 FOXL1 CYP26C1 RAPSN GREM1 UQCC1 MTOR TESMIN NRIP1 SLC12A3 SIK1 LTBP2 PRIMA1 ALDH7A1 ALOX5 COX4I2 HSD3B7
AKAP11 ICAM1 HAS1 TOB2 COPG1 RNF19B MIF TNKS2 HYI ANKRD28 PPIB FABP3 GALNT15 ACVR2A TWF1 SIRT6 BCL2L1 IFNE CALM1 TSPAN3 CCDC34 RAB5C UGT1A8 ACADSB IL20RB
CA13 ITPK1 PKLR KITLG MYEF2 NT5C2 FOSB APPL1 CKAP2 HMMR APEH TMTC1 PSTPIP2 PRKCA PKM GREM2 PGK1 KCNJ1 CALD1 SMAD6 S100A1 CAND2 MON1A TOM1 MAPRE1
KLF4 FDX1 CYS1 FGF9 CYP11B2 SLC20A1 PROKR2 NANS OMG MCM3 TLL1 CDH11 PHKG2 PHKB AP1M2 FMN1 CFL1 SMAD7 CXADR GALNT2 TG CDK4 JAK2 AP2M1 LTO1
HHAT FAM20A TPSG1 FEN1 BMP10 DSC3 SOX2 PROK2 USO1 CPS1 CTNS PTDSS1 SH3BP5 CLCNKB STC1 STX16 IGF2 XPO4 KRTAP1-1 KRTAP1-3 CUBN RECQL4 MDM2 WWOX GJA1
IL1RAP KEAP1 CDIPT MYO6 HSPG2 SSTR1 S100A6 BMP8B BMPR1B PITX2 MEOX2 LORICRIN LGALS8 RHAG PHKA2 IL6ST PEBP1 DHCR7 EPO MME TRPM3 NFATC2 FGF6 VAMP2 MYD88
YES1 CARD17P HPR TIGAR HLA-A HPSE HPN PCP2 PREB RARG AXIN1 GSAP ERCC2 SLC9A1 MUSK SOX5 ANOS1 RPS6KA1 COL4A5 ADCYAP1 SYP LYVE1 MCM2 RBMS3 OR10T2
F3 PTPN6 SELPLG LCK B4GALNT1

Set: bone remodeling disease
A bone disease that results_in formation or resorption abnormalities located_in bone. (Human Disease Ontology, DOID_0080005)
